Organism: Homo sapiens
Source: Gene Ontology annotations
Aspect: biological process
Evidence codes: IBA biological aspect of ancestor; IEA electronic annotation; IMP mutant phenotype

Genes annotated directly (2):
- RPF2 (ribosome production factor 2 homolog): involved in, IEA
- DDX55 (DEAD-box helicase 55): involved in, IMP PMID:33048000; IBA

Genes annotated directly: involved in, IBA (6):
RPF1, EIF6, RPL7A, LAS1L, TRMT112, NOP2

Further genes annotated to more specific terms (26):
BOP1, DDX18, DDX54, FTSJ3, MAK16, MDN1, NOL9, NSA2, PAK1IP1, PELP1, PES1, PPAN, RBM34, RPL35, RPL37, RPL7, RPL7L1, RRP15, SENP3, TEX10, TSR2, URB1, WDR12, WDR18, ZNHIT3,
ZNHIT6

GO term: maturation of LSU-rRNA
Any process involved in the maturation of a precursor Large SubUnit (LSU) ribosomal RNA (rRNA) molecule into a mature LSU-rRNA molecule.
Identifier: GO:0000470
Parent terms: is a rRNA processing; part of ribosomal large subunit biogenesis
Child terms with annotated genes: maturation of LSU-rRNA from tricistronic rRNA transcript (SSU-rRNA, 5.8S rRNA, LSU-rRNA) (28)
